Organism: Homo sapiens
Source: LncTarD

Positively regulated targets (1):
- MYC (MYC proto-oncogene, bHLH transcription factor): Renal cell carcinoma, energy metabolic process(-); PMID 28978906

Regulator (lncRNA or gene): FILNC1 (FOXO induced long non-coding RNA 1)
